Organism: Homo sapiens
Source: Enrichr library GeneSigDB
Set type: gene signatures transcribed from tables of published papers
Resource: https://pubmed.ncbi.nlm.nih.gov/22110038/

Genes (11):
- AHSG (alpha 2-HS glycoprotein)
- APCS (amyloid P component, serum)
- LIPC (lipase C, hepatic type)
- HPR (haptoglobin-related protein)
- APOA1 (apolipoprotein A1)
- F2 (coagulation factor II, thrombin)
- CYB5A (cytochrome b5 type A)
- ARG1 (arginase 1)
- FGB (fibrinogen beta chain)
- ALB (albumin)
- CYP2E1 (cytochrome P450 family 2 subfamily E member 1)

Gene list: 15643601-Table6
Study: PMID:15643601
